# ZNF384 (zinc finger protein 384)

Organism: Homo sapiens
Source: ChEA3 tissue library, lung
Content: genes co-expressed with the factor in samples of this tissue

Co-expressed genes (300):
CNOT3, CHERP, ATXN2L, SAFB, ATN1, SMPD4, PTBP1, POM121, HCFC1, SUPT5H, SRRT, WBP11, USP5, SAP130, POM121C, INCENP, DROSHA, MEN1, RP11-22B23.1, SNRPA, CCDC97, NCAPD2, ZNF282, PELP1, PHC1P1,
HNRNPUL1, BCORL1, CLPTM1, RAVER1, EIF5B, SRCAP, NUCLEOLIN, U2AF2, ZNF142, HNRNPAB, NOP2, FOXM1, CLASRP, SMG7, CDK11B, ZNF777, SART1, CBX1, ZNF653, TAF15, PTMS, FBL, DHX34, SART3, SLC5A6,
NDOR1, USP21, SMARCD1, MDC1, PRRC2A, YTHDF1, ZC3H18, FOXJ3, PCNX3, HNRNPD, FANCG, HNRNPUL2-BSCL2, SNRNP200, RAB35, ILF3, SF3A2, TRIM11, POLR2A, DCAF15, PPAN-P2RY11, HNRNPM, CLUH, DDX54, MLF2, ZBTB39,
TWNK, REEP4, NAT10, PATL1, CIZ1, SF3A1, TARBP2, RNF44, TM9SF4, GAPDH, SCAF4, DDX11, GORASP2, TAF6, ABCF1, PRCC, GMEB2, PRR12, FIZ1, PHRF1, TMEM201, EIF5A, MCM7, STK11IP, RAD54L,
GCN1, PLK1, KIFC1, PNN, CDK8, DVL2, BRD4, NOLC1, ZNF768, GIT1, HSF1, AC093838.4, FAM222B, SMC1A, SF3B4, KIF18B, MYBBP1A, DDX23, ZNF865, NUP62, SETD1A, TIMELESS, UBALD1, SF1, SYMPK,
PEX5, NCOA6, KMT2B, POLRMT, ZCCHC3, NMT1, CTD-2318O12.1, USP36, RNF40, ZC3H3, SRRM1, POLD1, CPSF7, ALYREF, EZH2, TMEM259, NCAPH, EIF3A, ATP13A1, UBTF, KIF22, CS, KLF16, SOX12, FZR1,
CAD, DNAJC11, RPTOR, DHX16, PPP6R1, PROSER1, SGTA, FKBP4, SRSF9, DBNDD1, TOP3B, EMD, CDCA5, DHX38, SAMD4B, GSK3A, CPSF4, CBX8, ZBTB12, BRAT1, PAF1, PPP5C, LIG1, TCOF1, DCAF1,
PRPF8, QSOX2, LSM14A, PXN, FBRSL1, AP3D1, ZNF775, MAP1S, LSM14B, DOHH, FBXL6, B4GALNT1, STRAP, REXO4, VARS1, UPF3B, CDCA3, MED12, CCDC86, LARP1, NASP, ABTB2, HIRA, NLGN2, CDK11A,
GEMIN4, TFAP2A, PPAN, MARK2, HDAC1, TAF6L, ISYNA1, KRI1, CTDNEP1, ZMYND19, MYBL2, ELF4, FAM131C, DPH2, PCGF2, ORC1, PRR36, RNF26, HROB, HGS, PDAP1, BRPF1, UBAP2L, RANGAP1, TOP1MT,
ZNF692, KREMEN2, EPOP, SAMD1, RBM33, TFG, YJEFN3, EP400, SCAF1, RP11-22B23.2, GPS1, SLC38A1, PIGO, GTF2H4, DIDO1, PKMYT1, MCIDAS, FBRS, XAB2, E4F1, ERCC3, FOXJ2, SMYD5, MAST2, ESPL1,
CTPS1, CSNK1G2, SLC16A13, ANP32A, CXXC1, HNRNPA2B1, TRMT61A, UNG, IGF2BP1, BYSL, YBX3, CDCA8, KMT5C, FXR1, TRIM28, SKIC2, NOC4L, PRKRIP1, RNPS1, UPF1, IRAK1, EWSR1, KLC2, TCF3, PLAGL2,
GTF2F1, H2AX, DHX37, TBX20, PTOV1, HNRNPA0, FAM168B, DDX46, TCERG1, H1-10, TRAF2, NSUN2, ACTN4, AKT1S1, FBXL14, TMEM214, HNRNPA3, ZNF628, CCAR2, SRP68, FUS, TICRR, TAF4, SP2, UBE2Z
